Gene set: MAP3K7
Species: Homo sapiens
Database: Harmonizome dataset PhosphoSitePlus Substrates of Kinases
Description: mitogen-activated protein kinase kinase kinase 7. The protein encoded by this gene is a member of the serine/threonine protein kinase family. This kinase mediates the signaling transduction induced by TGF beta and morphogenetic protein (BMP), and controls a variety of cell functions including transcription regulation and apoptosis. In response to IL-1, this protein forms a kinase complex including TRAF6, MAP3K7P1/TAB1 and MAP3K7P2/TAB2; this complex is required for the activation of nuclear factor kappa B. This kinase can also activate MAPK8/JNK, MAP2K4/MKK4, and thus plays a role in the cell response to environmental stresses. Four alternatively spliced transcript variants encoding distinct isoforms have been reported. [provided by RefSeq, Jul 2008] (NCBI Entrez Gene Database, 6885)
Link: http://www.ncbi.nlm.nih.gov/gene/6885
Set type: kinase
Association: substrate-kinase associations from low-throughput or high-throughput phosphoproteomics data
Measurement: association by data aggregation

Genes (9):
HDAC4, MAP2K6, TAB1, HDAC7, PRKAA2, HDAC5, MAP3K7, PTPN3, KSR1
